# negative regulation of SREBP signaling pathway

Organism: Candida albicans SC5314
Source: Gene Ontology annotations
Aspect: biological process
Evidence codes: IEA electronic annotation

Any process that stops, prevents or reduces the frequency, rate or extent of the SREBP signaling pathway.

Genes annotated directly (2):
- OFD1 (oxidative DNA demethylase): acts upstream of or within, IEA
- RAD6 (E2 ubiquitin-conjugating protein): acts upstream of or within, IEA

Identifier: GO:2000639
Synonyms: negative regulation of SREBP-mediated signaling pathway; negative regulation of SREBP-mediated signalling pathway
Parent terms: is a negative regulation of intracellular signal transduction; is a regulation of SREBP signaling pathway
Regulates: negatively regulates SREBP signaling pathway
